GO term: cation binding
Species: Saccharomyces cerevisiae S288C
Database: Gene Ontology annotations
Description: Binding to a cation, a charged atom or group of atoms with a net positive charge.
Identifier: GO:0043169
Parent terms: is a ion binding
Child terms with annotated genes: AMP binding (6); thiamine binding (1); thiamine pyrophosphate binding (8); phosphatidylcholine binding (3); arginine binding (1); metal ion binding (759); L-tyrosine binding (1); tryptophan binding (1); L-cysteine binding (1); S-adenosyl-L-methionine binding (3)
Aspect: molecular function
Further genes annotated only to more specific terms: 775
Evidence codes: IEA electronic annotation

Genes annotated directly: enables, IEA (6):
GLC3, PTC1, PTC2, PTC3, PTC4, PTC5
